Organism: Homo sapiens
Source: DISEASES (Jensen lab), knowledge channel; confidence from 1 to 5

Genes annotated directly (3):
- TRPS1 (transcriptional repressor GATA binding 1): confidence 5, MedlinePlus
- EXT1 (exostosin glycosyltransferase 1): confidence 5, MedlinePlus
- RAD21 (RAD21 cohesin complex component): confidence 5, MedlinePlus

Term: trichorhinophalangeal syndrome type II
A syndrome that has material basis in mutation of the EXT1 and TRPS1 gene which results in multiple exostosis along with short stature and cone-shaped ends located in epiphysis. The disease has symptom sparse scalp hair, has symptom thin upper lip, has symptom rounded nose.
Identifier: DOID:4998
Synonyms: acrodysplasia V; chromosome 8q24.1 deletion syndrome; Langer-Giedion syndrome; LGS; trichorhinophalangeal dysplasia type II; trichorhinophalangeal syndrome type 2
Parent terms: is a autosomal dominant disease; is a Trichorhinophalangeal Syndrome
